Herpesviridae Infections
Homo sapiens, Rat Genome Database disease ontology annotations

Virus diseases caused by the HERPESVIRIDAE.

Identifier: DOID:9002834
Synonyms: Herpesviridae Infection; Herpesviridae infectious disease; Herpesvirus Infection; Herpesvirus Infections
Parent terms: is a DNA Virus Infections
Child terms with annotated genes: Bell's palsy (1); Epstein-Barr virus infectious disease (42); herpes simplex (65); Kaposi's sarcoma (9); Varicella Zoster infection (5); Cytomegalovirus Infections (35)
Evidence codes: EXP inferred from experiment; IEP expression pattern; ISO sequence orthology

Genes annotated directly (11):
- SCN8A (sodium voltage-gated channel alpha subunit 8): EXP from CTD PMID:23382806
- SCN9A (sodium voltage-gated channel alpha subunit 9): EXP from CTD PMID:23382806
- CD46 (CD46 molecule): IEP PMID:19456309
- NECTIN1 (nectin cell adhesion molecule 1): EXP from CTD PMID:10932188
- CCL5 (C-C motif chemokine ligand 5): ISO PMID:18768196
- RIPK3 (receptor interacting serine/threonine kinase 3): ISO PMID:31985117
- CCR2 (C-C motif chemokine receptor 2): ISO PMID:18187693
- HM13 (histocompatibility minor 13): treatment, ISO PMID:24768597; ISO PMID:31511378
- CD1D (CD1d molecule): exacerbates, ISO PMID:19414797
- C3 (complement C3): ISO PMID:12196286
- ATM (ATM serine/threonine kinase): ameliorates, ISO PMID:22993144; ISO PMID:28701397

Further genes annotated to more specific terms (135):
A4GALT, ACE, AICDA, APOE, AQP4, ARID1A, BBC3, BCL2, BCL2L2, BPTF, BTK, CALCA, CALCR, CALR, CCL16, CCL2, CCL20, CCL21, CCL3, CCR5, CCR6, CCT6B, CD163, CD274, CD40,
CD40LG, CD68, CD79B, CD8A, CX3CR1, CXCL10, CXCR3, DOCK8, EIF2AK2, F2, FAS, FASLG, FGF2, FGFR2, FOXP3, FTCD, GDNF, GNA13, GSTM1, GSTT1, HLA-B, HLA-DPB1, HLA-DRB1, HLA-G, ID3,
IDO1, IFNAR1, IFNB1, IFNG, IGF2BP1, IL10, IL17D, IL18, IL1B, IL1RN, IL2, IL21, IL23A, IL27, IL3, IL32, IL33, IL33R, IL4, IL5, IL6, IRF3, IRF5, IRF9, ITGB2,
KDR, KIR3DS1, KLRK1, LTA, MAGT1, MBL1P, MBL2, MIR146A, MIR21, MIR23B, MLLT11, MMP2, MMP9, MTHFR, MYC, NCR1, NECTIN2, NFE2L2, NFKBIA, PALB2, PBX1, PC, PDCD1, PIK3CG, PIK3R1,
PPIA, PTEN, RAG1, REN, RET, RNASEL, RPL30, SALL3, SAMHD1, SELP, SH2D1A, SMARCA4, SNORA31, SOD2, STAT1, STAT2, STAT4, STING1, TBK1, TCF20, TCF3, TICAM1, TLR2, TLR3, TLR4,
TLR9, TNF, TNFRSF1A, TP53, TP73, TRAF3, UNC93B1, VCP, VWF, WAS
